# pancreatic adenocarcinoma

Organism: Xenopus tropicalis
Source: Alliance of Genome Resources disease annotations
Evidence codes: IEA electronic annotation

A pancreatic carcinoma that derives from epithelial cells of glandular origin.

Associated genes (22):
- cdk6 (cyclin-dependent kinase 6): implicated via orthology, IEA based on CDK6 (Hsa)
- ccnd1 (cyclin D1): marker via orthology, IEA based on CCND1 (Hsa)
- nfkb1 (nuclear factor of kappa light polypeptide gene enhancer in B-cells 1): marker via orthology, IEA based on NFKB1 (Hsa)
- mapk8 (mitogen-activated protein kinase 8): marker via orthology, IEA based on MAPK8 (Hsa)
- raf1 (Raf-1 proto-oncogene, serine/threonine kinase): implicated via orthology, IEA based on RAF1 (Hsa)
- smad7 (SMAD family member 7): implicated via orthology, IEA based on SMAD7 (Hsa)
- rac1 (Rac family small GTPase 1): implicated via orthology, IEA based on RAC1 (Hsa)
- cxcr4 (C-X-C motif chemokine receptor 4): implicated via orthology, IEA based on CXCR4 (Hsa)
- cdkn2b (cyclin-dependent kinase inhibitor 2B): implicated via orthology, IEA based on CDKN2A (Hsa)
- plat (plasminogen activator, tissue): marker via orthology, IEA based on PLAT (Hsa)
- mapk10 (mitogen-activated protein kinase 10): implicated via orthology, IEA based on MAPK10 (Hsa)
- ralbp1 (ralA binding protein 1): implicated via orthology, IEA based on RALBP1 (Hsa)
- adgrb1 (adhesion G protein-coupled receptor B1): marker via orthology, IEA based on ADGRB1 (Hsa)
- cdk4 (cyclin-dependent kinase 4): implicated via orthology, IEA based on CDK4 (Hsa)
- jak1 (Janus kinase 1 (a protein tyrosine kinase)): implicated via orthology, IEA based on JAK1 (Hsa)
- map2k1 (mitogen-activated protein kinase kinase 1): marker via orthology, IEA based on MAP2K1 (Hsa) | implicated via orthology, IEA based on MAP2K1 (Hsa)
- fetubl.4 (fetuin B like gene 4): marker via orthology, IEA based on HRG (Hsa)
- LOC100496190 (fetuin-B): marker via orthology, IEA based on HRG (Hsa)
- mapk1 (mitogen-activated protein kinase 1): marker via orthology, IEA based on MAPK1 (Hsa)
- gstt1 (glutathione S-transferase theta 1): implicated via orthology, IEA based on GSTT1 (Hsa)
- e2f1 (E2F transcription factor 1): implicated via orthology, IEA based on E2F1 (Hsa)
- ralb (v-ral simian leukemia viral oncogene homolog B): implicated via orthology, IEA based on RALB (Hsa)

Further genes annotated to more specific terms (36):
agr2 akr7a2 braf calr ccne1 ccne2 cd59 eif5a2 foxm1 fubp1 glipr2 got1 hras hspa8 kras krasl LOC100497187 nras pik3cg pik3r2 pld1 ptprb ptprm rala smad10
smad2 smad4 src tgfb1 tgfb2 tgfbr1 tp53 tp63 tp73 vegfd vnn1

Identifier: DOID:4074
Synonyms: adenocarcinoma of the pancreas; pancreas adenocarcinoma
Parent terms: is a adenocarcinoma; is a pancreatic carcinoma
Child terms with annotated genes: pancreatic ductal adenocarcinoma (38); pancreatic acinar cell adenocarcinoma (2)
